Transcription factor: Su(var)3-7 (Suppressor of variegation 3-7)
Species: Drosophila melanogaster
Database: TFLink, small- and large-scale evidence

Targets (9):
ph-p, CG14688-RB, Phyhd1, CG8079, mRpL41, Chro, InR, mRpL23, Ssl1
